Organism: Homo sapiens
Source: ChEA3 tissue library, osteoblast
Content: genes co-expressed with the factor in samples of this tissue

Co-expressed genes (300):
NPHP1, ANAPC16, MED28, SNHG32, ANKDD1A, COA5, MPLKIP, RHOD, RPAIN, ATPAF1, EIF2D, COPS5, ACYP2, AGBL2, LETMD1, CRYZL1, C22orf39, LIPT1, WNT4, MITD1, AK9, HSPA4L, FLT3LG, EIF3E, PRODH,
BORCS7, CARINH, HCFC1R1, CCDC88B, YIPF4, SIAE, TLCD5, LRTOMT, NME7, KBTBD12, TMEM116, POLR2H, HAUS7, RPL36A, PRSS57, TPT1, ACOT8, RAB3IP, SCRT2, FBXO22, RPS19, GOLGA6L9, DRC8, CYP2F1, SLC71A3P,
CCDC148, PPWD1, TAF8, SIRT5, CTRC, WBP1, SYF2, PPCS, H2AC25, BCO1, TCEA2, ZNF396, PPIL3, AP4S1, PRSS27, DDB2, MYO1F, C1orf167, TYW5, CAMLG, GCHFR, CICP27, IRF3, CCDC90B, HSD11B1L,
IGBP1, PDZD7, LRRC69, RPS27L, HES2, FAM149B1, CZIB, MCRIP2, CCDC38, CCDC13, TLCD2, RP11-58E21.1, SPACA6, OLA1P2, NUDCD2, COX6B2, SNAPC5, VIL1, ZNF665, ISCU, TPGS1, DUSP28, RPL21, SERPINB1, CCDC28A,
OR4C3, AC007040.11, SPIB, PIGP, CNIH4, MYEF2, CMBL, ZNG1B, RHBG, FMC1, ZNF585A, POLR3GL, CA14, CFAP68, ZNF157, CMB9-22P13.1, TSLIG3C, REX1BD, H2BC26, FDX1, MOCS2, C5orf63, PECAM1, PCNPP2, SCAND1,
RP9P, TASL, AC092933.4, RPS27, ABHD14A, GPR82, DUT, BPIFA2, SAP18, ZNF599, TCEAL2, PAIP2B, AC016712.1, MCMDC2, ZNF354B, ZNF3, TMBIM7P, TMEM160, ZNF771, MTURN, VENTXP4, RPL37A, LCN8, PCSK6, MSANTD1,
SPATA31D4, CDH12, ACSL6, MS4A10, CA11, RP11-66N5.2, OSGEP, HMGN5, RPL37, USP49, RP11-390M11.1, PTCRA, PPM1D, ZNF707, CDC26, FDXR, CEP43, PAIP2, HINT3, RAB13, GPALPP1, RP11-467J12.4, BTBD17, NFYB, RINL,
NDUFB5, PDCD6, H2BC11, MFF, CCL5, GEMIN6, CEACAM16, AC093826.1, RPS23, XKR9, LCN10, FNTA, USHBP1, LRG1, MRPL33, CTB-159G17.3, SEC14L3, MRPS14, HMGB1P17, PNKD, OR1X1P, RPL31, SV2C, LUC7L3, DNAAF1,
FBXO27, PCBD1, MAS1, RPL41, RP11-44M6.3, C1orf54, C17orf75, CCNB1IP1, CIMIP5, RPL26, ESPN, RPL17, TCF23, LYRM4, SYP, EXPH5, CCM2L, COX5B, AFMID, MGARP, PDCD6IPP2, CLNS1A, ZSWIM7, TMEM78, LCN15,
CATIP, IGIP, KCTD19, ZFAND1, METTL26, PLAAT3, USP17L6P, ITGA2B, TRAPPC5, SMIM19, RAD51C, NDUFB1, AVPR1A, BAD, C12orf57, ZNF32, ASRGL1, FOXA2, CABP4, NDUFA3, TOMM7, C18orf32, AIFM3, RPS17, BBIP1,
RP3-499B10.3, SMIM26, AC005086.2, ROMO1, ZSCAN16, WDR74, PHPT1, FBXO48, TP53I3, FAM229B, NAA38, NDUFC1, PCDH11X, NENF, LSM3, AC109486.1, FSD2, TRIM69, PTPN2, LIM2, EFCAB11, IGHG1, DMAC2L, KIAA1210, PSMG4,
NTPCR, HSCB, SURF1, CH17-472G23.2, CTC-281F24.3, GABRG3, H2BC12L, GUCY2EP, TFDP2, CCDC60, UPB1, SH2D3A, BCAS4, CHCHD7, DEAF1, UQCRB, DSCAML1, DEFA1, OARD1, COA8, SREK1IP1, RPL15, TMEM242, RPL23AP42, HNRNPH3

Transcription factor: MTERF4 (mitochondrial transcription termination factor 4)
